Organism: Homo sapiens
Source: ChEA3 tissue library, muscle
Content: genes co-expressed with the factor in samples of this tissue

Co-expressed genes (300):
TMEM138, PHF11, SP100, SLFN12, BLZF1, TRIM38, HFE, RPS27L, NMI, MITD1, TMOD3, FAS, RPGRIP1L, ZNF230, IFI16, TRIM22, CASP4, PHAX, TVP23B, PSORS1C1, ATG12, UTP25, IRAK4, TCP11L1, DRC9,
VPS4B, TAOK3, TRNT1, CFAP300, UAP1, CASP8, CLEC2B, SMIM14, NUCB2, PDCD1LG2, CALHM5, ZNF583, DNAJC22, ZNF350, SLC66A1LP, PTPN2, DHFR2, CGAS, TRIM34, ANKRD42, MR1, DUSP11, S100A6, MOK, RP11-61L23.2,
FRG1CP, GBP3, SRGN, SP110, CFAP36, RBM43, ZNFX1, CEP89, IFT25, NAT1, CHMP5, TMCO1, BBS12, TMSB10, PTRH2, ARPC3, FKBP11, RABEPK, CPQ, ARFGAP3, IKBIP, TMX1, LRRC17, POLH, UTP6,
GPATCH11, ULBP1, MLKL, SERPINB8, PLSCR1, MNS1, DTWD1, TANK, RGS20, RSRC1, PWP1, CD58, SLFN5, RPL23AP82, C8orf48, B2M, SDAD1, UFD1, FAM114A1, ZNF365, CASP1, ARHGAP22, BBIP1, LY96, IQCK,
BET1, CCDC191, SPACA9, BTN3A2, LIMA1, SNAPC1, SLC33A1, EPS8, ATP10D, ULBP2, PSMB8, COQ10B, TMEM267, CMKLR2, CASP7, APOBEC3G, TMEM243, ANXA1, REXO2, CEP57L1, IFIT5, TMEM171, TAF1B, EIF2AK2, SYT1,
POGLUT1, DERL2, TIPE3, GGCX, SGTB, MIER1, IQGAP1, BCL10, RUNX2, SPA17, MGST1, FGF14, GTF2H1, COMT, DCAF13, ZNF841, CHEK2, ZNF528, LLPH, AP3B1, MOSPD2, JKAMP, GBP1, VEPH1, SRPX2,
MILR1, ELF1, DDX55, TMA16, NOC3L, TRIM21, DCLRE1C, ATP6V0E1, ANXA5, RPE, TLR3, PMM2, TTC8, CARD6, FKBP15, TXNDC9, CFAP96, AC027612.6, CEP126, STAMBPL1, ARL13B, ZCCHC9, OSTF1, TFPI, ADTRP,
PLAUR, FAM177A1, TMEM50A, CCL26, METTL6, HSF2BP, DYNLT3, C1GALT1C1, PUM3, ANXA4, TIGAR, HERC4, JRKL, KIF3A, SHFL, RNASEL, SOAT1, NRBF2, GCC2, FAM151B, C4orf33, RPL23AP7, SAMD9L, NNMT, MYL12B,
CDK7, NAGK, NIFK, FBXO4, SPESP1, ATG3, CD68, PDCD10, DNAJC3, MAP3K13, NAV3, MYO1E, TUT7, DDX60L, SEC62, TVP23C, UTP23, APOL2, B4GALT4, FICD, CYP20A1, LYRM4, TRMO, SRP19, SLC38A6,
AHI1, PSMD9, HYLS1, MOCOS, FAM111A, S100A3, SMAGP, WFDC3, SLC35A5, ZNG1E, NOL8, ERCC5, TASP1, CFHR1, CEP15, NANP, RP11-632K20.7, ZNF699, SLC25A43, BZW1P2, NSRP1, TXN, IFT20, BUD31, HNMT,
SWAP70, LCA5, NUMB, BTN3A3, IL7R, ABRACL, TRIM4, ZNF829, ALG5, SAMD15, TIMM8AP1, FAM24B, EXOC1, SCFD1, CCIN, TGFBR2, TAP2, EIF5A2, CEP162, NCOA7, CTTNBP2NL, TMEM17, ZNF487, BPI, CRIM1,
AC009237.8, RBM7, MCFD2, TSLIG1, RP11-686D22.3, UBE2L6, RSU1, OAT, PDCL, TMEM35B, RP2, RMND1, TBK1, WASHC4, ARPC5, SLC25A53, PPIL3, DHRS1, THUMPD2, SLC41A2, CEP19, KRABD5, ZNF880, UGGT2, PIGB

Transcription factor: SP140L (SP140 like nuclear body protein)
